Organism: Homo sapiens
Source: HGNC gene groups

Members (7):
GBP2, GBP1, GBP7, GBP5, GBP4, GBP3, GBP6

Gene group: Guanylate binding proteins (GBP)
References: PMID:17266443.
Identifier: HGNC group 1825
Parent terms: subgroup of Dynamin superfamily
